positive regulation of kinase activity (GO:0033674)
Caenorhabditis elegans, WormEnrichr library GO Biological Process GeneRIF Predicted zscore

Set type: genes predicted for the term from their co-expression with genes already linked to it

Genes (200):
acs-13, apc-17, arid-1, attf-3, B0511.12, bath-40, bris-1, C01F1.6, C06A1.4, C09D4.4, C10G11.6, C14B1.7, C27D9.1, C32D5.10, cbd-1, cdc-48.1, cec-10, ced-3, cept-2, cgh-1, chc-1, chs-1, cip-2A, clk-2, cnk-1,
cogc-1, cpb-3, cpg-1, crml-1, cyld-1, D1044.6, dab-1, daf-2, dagl-2, deps-1, dgk-4, dhhc-8, dna-2, dock-11, eel-1, efa-6, egg-6, F19B10.5, F22G12.4, F25G6.9, F26F2.7, F26G1.1, F31F6.1, F31F6.2, F31F6.3,
F41H10.3, F45F2.10, F55A12.5, F56C9.10, fnip-2, fzr-1, gap-3, gex-3, gfat-1, gla-3, gld-3, gld-4, gldi-2, glp-1, gls-1, hmp-2, hrde-1, hrpu-1, hum-2, ikke-1, ilcr-2, ima-2, inpp-4B, ints-2, K12D12.5,
kin-4, larp-1, larp-5, lat-1, let-711, lin-36, lin-41, lin-45, lst-6, M01B12.4, M04F3.5, M106.2, maco-1, maph-1.2, mask-1, memi-1, memi-3, mex-1, mex-5, mip-2, mrck-1, mrp-4, mrp-7, mtm-10, nhl-2,
nos-1, nos-3, npp-12, npp-14, npp-7, npp-9, nte-1, num-1, oma-2, osta-3, pad-1, par-3, par-4, pdzd-8, pgap-1, phkb-1, pifk-1A, pigw-1, pipp-4P, pis-1, plx-1, pod-1, pqn-20, pqn-87, prg-1,
psme-4, ptc-1, ptr-2, puf-10, puf-11, puf-3, puf-5, puf-8, pup-2, pygl-1, rabx-5, rbc-2, reps-1, rev-3, rga-4, rict-1, rin-1, rme-2, rmh-1, rml-1, rnp-8, rpn-1, rskn-1, rtel-1, scpr-1,
sec-16A.1, sel-5, sep-1, slmp-1, snf-6, snrp-200, sqv-5, sumv-1, T11G6.5, taf-6.2, tat-3, tbc-20, top-3B, trcs-2, tsct-2, ttc-17, ttc-7, uba-1, ubxn-3, unc-40, unc-71, usp-4, vab-1, vps-35, wago-1,
wago-4, wdr-20, wve-1, xnd-1, Y39A1A.22, Y41D4B.4, Y48G1C.8, Y50D4C.5, Y50D7A.1, Y50D7A.8, Y53F4B.9, Y55B1AR.2, Y56A3A.16, Y57A10A.31, Y59A8B.21, Y65A5A.2, Y71F9B.6, Y71G12B.13, zif-1, ZK688.5, znf-236, ztf-20, zyg-11, zyg-8, zyg-9
